Organism: Drosophila melanogaster
Source: Gene Ontology annotations
Aspect: cellular component
Evidence codes: IEA electronic annotation; ISS sequence or structural similarity

Genes annotated directly (4):
- eEF1alpha2: part of, ISS PMID:10908586
- eEF1beta: part of, IEA; ISS PMID:10908586
- eEF1delta: part of, IEA; ISS PMID:10908586
- eEF1gamma: part of, ISS PMID:10908586

GO term: eukaryotic translation elongation factor 1 complex
A multisubunit nucleotide exchange complex that binds GTP and aminoacyl-tRNAs, and catalyzes their codon-dependent placement at the A-site of the ribosome. In humans, the complex is composed of four subunits, alpha, beta, delta and gamma.
Identifier: GO:0005853
Parent terms: is a protein-containing complex; part of cytoplasm
